DGIdb Drug Targets 2026
Organism: Homo sapiens
Source: Harmonizome
Sets of proteins targeted by drugs by data aggregation

MK-912: ADRA2A, ADRA2B, ADRA2C
AMG-900: AURKC, CCNE1, AURKA, AURKB, MYC
GALSULFASE: ARSB, PLIN3
BPI-9016: AXL, MET
F180: AVPR1A
PENTAZOCINE LACTATE: SIGMAR1
EOS-984: SLC29A1
THIABENDAZOLE: HSPA4, AHR, BRCA1, SMN2, SMN1, CYP1A2
  A member of the class of benzimidazoles carrying a 1,3-thiazol-4-yl substituent at position 2. A mainly post-harvest fungicide used to control a wide range of diseases including Aspergillus, Botrytis, Cladosporium and Fusarium. (Chemical Entities of Biological Interest Ontology, CHEBI_45979)
TILIQUINOL: NFE2L2, AR
MILRINONE LACTATE: PDE3A
JFD00064: ANPEP
SULFISOXAZOLE: G6PD, TSHR, AR
  A sulfonamide antibacterial with an oxazole substituent. It has antibiotic activity against a wide range of gram-negative and gram-positive organisms. (Chemical Entities of Biological Interest Ontology, CHEBI_102484)
MURAGLITAZAR: REN, EDN1, PPARA, ADRB1, PPARD, PPARG
ESOMEPRAZOLE STRONTIUM: ATP4B, ATP4A
AZD1390: ATM, TP53
SIB-1893: GRM4, GRM5, NPC1, RAB9A, ATAD5
INTERFERON-BETA: FOS, CP, NTF3, MMP1
W54011: C5AR1
AMG-8718: BACE1
GRISEOFULVIN: HSD17B10, CYP3A4, AR
  Antibiotic produced by Penicillium griseofulvum. (Chemical Entities of Biological Interest Ontology, CHEBI_27779)
ESTRADIOL 17-ACETATE: IDH1, AR
MIRIVADELGAT: ALDH2
QUIFENADINE: AR
NEMTABRUTINIB: TEC, BMX, FLT3, BLK, BTK, YES1
MIRIPIRIUM CHLORIDE: AR
RADOTINIB: BCR, ABL1
PFI-4: BRPF1
PJ34: ATR, ATM, PARP1
AZILSARTAN MEDOXOMIL: AGTR1
  A carboxylic ester obtained by formal condensation of the carboxy group of azilsartan with the hydroxy group of 4-(hydroxymethyl)-5-methyl-1,3-dioxol-2-one. A prodrug for azilsartan, it is used for treatment of hypertension. (Chemical Entities of Biological Interest Ontology, CHEBI_68845)
AUSTOCYSTIN D: ABCB1
